Organism: Schizosaccharomyces pombe
Source: PomBase single-locus phenotype annotations

Genes whose perturbation gives this phenotype (1):
- set9 (histone lysine H4-K20 methyltransferase Set9): set9-Y220A (amino_acid_mutation, Knockdown, Western blot assay) PMID:15550243

Further genes annotated to more specific terms (1):
pdp1

Phenotype: decreased histone H4-K20 monomethylation during vegetative growth
A cellular process phenotype observed in the vegetative growth phase of the life cycle in which monomethylation of lysine at position 20 of histone H4 is decreased.
Identifier: FYPO:0008179
Parent terms: is a abnormal histone H4-K20 methylation during vegetative growth
Child terms with annotated genes: abolished histone H4-K20 monomethylation during vegetative growth (2)
